GO term: intra-Golgi vesicle-mediated transport
Species: Bos taurus
Database: Gene Ontology annotations
Description: The directed movement of substances within the Golgi, mediated by small transport vesicles. These either fuse with the cis-Golgi or with each other to form the membrane stacks known as the cis-Golgi reticulum (network).
Identifier: GO:0006891
Synonyms: intra-Golgi transport
Parent terms: is a Golgi vesicle transport
Child terms with annotated genes: retrograde transport, vesicle recycling within Golgi (6); inter-Golgi cisterna vesicle-mediated transport (2)
Aspect: biological process
Evidence codes: IBA biological aspect of ancestor; IDA direct assay; IEA electronic annotation; ISS sequence or structural similarity; NAS non-traceable author statement; TAS traceable author statement

Genes annotated directly (9):
- ARCN1 (archain 1): involved in, TAS PMID:11030615
- COPA (COPI coat complex subunit alpha): involved in, TAS PMID:11030615
- COPB2 (COPI coat complex subunit beta 2): involved in, TAS PMID:8334999; ISS; IEA
- COPE (COPI coat complex subunit epsilon): involved in, IDA PMID:8132710
- COPG1 (COPI coat complex subunit gamma 1): involved in, TAS PMID:8700856
- COPZ1 (COPI coat complex subunit zeta 1): involved in, IDA PMID:8276893; IBA
- GABARAPL2 (GABA type A receptor associated protein like 2): involved in, IDA PMID:10747018; NAS PMID:12473658
- GOSR2 (golgi SNAP receptor complex member 2): involved in, IBA; IEA
- TRAPPC10 (trafficking protein particle complex subunit 10): involved in, IBA; IEA

Genes annotated directly: involved in, IBA (8):
YKT6, RAB6A, COPB1, TRAPPC9, COG2, TRAPPC3L, VTI1B, NSF

Genes annotated directly: involved in, IEA (5):
- COPG2 (COPI coat complex subunit gamma 2)
- COG3 (component of oligomeric golgi complex 3)
- COG5 (component of oligomeric golgi complex 5)
- COG6 (component of oligomeric golgi complex 6)
- COG1 (component of oligomeric golgi complex 1)

Further genes annotated to more specific terms (4):
COG4 COG8 GOSR1 USO1
